# OCA2 (OCA2 melanosomal transmembrane protein) (part 1 of 3)

Organism: Homo sapiens
Source: TFLink, small- and large-scale evidence

Targets (7837):
ST6GALNAC2, SAT2, MAP3K21, TFG, SLC26A5, PRDX6, ODAPH, CIAO2B, SUMO4, FAM161A, PSPC1, PEX5, ISG20L2, CIMIP5, VAMP1, CCDC13, ARPC5L, SPIRE2, MYSM1, PEX11B, PWWP2A, PLEKHA4, SLAMF6, QTRT1, ANK1,
SREK1IP1, FDX2, TMEM135, NDUFA7, ASCC3, GSTM3, ACOT13, DR1, RPL7L1, AMZ2, OR6B3, SCRT1, HADH, FAAH, AGK, HELQ, PGD, NHEJ1, SDR9C7, EYA3, CDK5RAP1, ADRB1, LDHC, GOT1, ZNF425,
GMEB1, SUPT6H, FICD, MILR1, CLCN3, FBXO47, SDCBP, SH3RF1, BTK, SRSF4, ESRRA, RRP15, P4HA3, ARHGAP9, ANKRD34A, SKA2, NFX1, CYP2E1, ZNF428, TNFSF8, PRDX5, MBD1, NEDD8, JUN, KCNG3,
KLF16, FEM1A, IPO9, GFOD1, RPS10, SLC51B, HTATIP2, KRTAP10-5, NKG7, MED12L, BCCIP, RNF115, EMCN, TOP2A, ALG3, NRL, STK33, ZNF248, PEA15, WNT10A, SLC9A2, NET1, ANXA2R, PABPC1L, CRYBG1,
RPS19BP1, DAB1, DBF4B, CD47, UPF3A, GLUD1, APEH, LOC102723971, MRPL46, ZNF414, IRGQ, LHX6, ADGRB2, ENPP4, STN1, ZNF285, SDHAF4, LEMD2, RASGRF1, OTULIN, KMT2D, TSSK2, GTF2I, GPN3, ZSWIM7,
PGPEP1, CLYBL, IGLV3-10, ZFYVE16, ERMP1, KRI1, CYB5R5, WIPI2, ENO1, LRRC4C, FOXO3, RPLP2, RAB4A, RSRP1, TSSK1B, TRAJ4, GMPR2, ZNF324B, G2E3, MCTP2, FGR, GPR148, BMPR2, PGAP2, METTL22,
IGLV3-12, SLC39A3, SIGLEC9, TMEM248, CNTRL, HMGXB4, ZNF398, PDZK1IP1, SATL1, NGLY1, NDUFV1, SPEN, MED14, CHD9, VPS35, TRPC6, MVB12A, TLR1, ZBED11, PRPSAP1, MEX3D, C12orf60, FA2H, TCERG1, BHLHE41,
KIF20B, UROD, ANKRD13A, SUPT7L, ACVR1B, SPMIP11, PCED1B, ZFR, DIAPH1, BCL7C, MBD3L1, DAD1, GCNT3, CDC37, APIP, ING3, CNST, TBC1D13, CNOT7, SUCNR1, PKIB, PTS, ADK, FUS, AARSD1,
FBXO46, DRG2, SIRT3, LLPH, SLC38A10, REPS1, ATP5MK, TSPYL1, ST8SIA6, ABCD3, MCM3AP, EBF1, CNOT4, MAP4K5, IGHMBP2, MKNK2, OLA1, NDUFB6, PGBD2, ZNF709, CLVS1, CCNL2, HIKESHI, EFEMP2, SAMD4A,
DEPDC1, KDM1A, NME6, RMI1, SUOX, POGZ, ZNF143, MTERF4, UNC13B, MORF4L1, NEU2, ANKRD50, PPP4R3A, PRUNE1, PHF20, TESC, KIF25, TEAD2, NPW, PI4KB, GNG12, RNASEH2A, TULP3, ANKK1, YEATS4,
SF3A1, MED19, RAB2A, OVOL3, CYP1A1, ELAC1, SH3KBP1, ASXL3, TRERF1, WDR77, POLR3D, GNA12, PLSCR2, EN2, NIT2, ABHD11, CEP57, MCUR1, CENATAC, WBP4, NFKB1, SPCS3, EAPP, PPIL1, SGCE,
CCT8, RBM5, RAP2A, SNAPC5, EEF1AKMT4-ECE2, H2AC4, NRG4, PIP5K1C, CARS2, OSCP1, DDX4, DCPH1, TBCE, NPNT, GK, CCDC40, ATP13A1, CDC6, IDH1, PTDSS1, LSM11, MON2, KDM4D, MRPL39, UBE2E2,
FAM187B, CEP250, TMEM203, ZBTB32, LYPLAL1, WRAP53, DHTKD1, AKAP9, UBAP2, PTPDC1, RHPN2, MRPL47, CEP120, PILRB, LRIG2, TPGS2, EIF2A, PSMC6, ATF6, FAM50B, AP2A1, SETD4, NT5C2, ZNF177, GPR37,
APLF, CFAP91, CALM1, PDZD9, DZIP1, PDE7A, METTL27, RBX1, SLC30A6, ALG12, HNRNPU, HGH1, MARS2, KHDRBS1, SEC22C, TMED7, STK38L, RPS12, KCNQ1, SMC4, KNOP1, LCN9, CEP57L1, CDR2L, PLCB4,
SLC6A6, EPHA10, BIVM, LPIN3, ATF2, DIS3, KRABD5, NUP62, PSMD13, PDE8A, MRPL17, PCTP, CKLF-CMTM1, CISD2, TRDJ1, DAPK3, MRPL18, HAGH, ADAMTS6, WDR91, MTTP, ATP1B3, MAN1C1, KCTD9, CEP95,
TRIP13, RPL34, RRAGD, PPIL4, UBE2G2, SH3GL1, SLC35E4, SLC2A13, HAUS3, ANXA4, CKAP2L, NDUFS2, PTPN4, GID8, MTOR, SBK3, CIRBP, EXOSC4, KAT2B, TBATA, MAPK8, MND1, ZNF10, KBTBD3, CDC40,
TLCD5, ZNF646, UQCC1, LSM8, PEF1, CALU, ATP6V1C1, HOMER2, ECRG4, SLC35D1, HSD11B2, KLHL36, TMEM265, MAEA, DDX39A, NHLRC3, TEC, DMTF1, USP47, IFT56, RAB18, ZRANB2, MINK1, TMEM131, SHISA3,
PROSER1, OXR1, INKA1, POLR1G, LAMC1, ADNP, PKIA, S100A14, AXIN2, OR7A17, ZCCHC10, EEF1AKMT2, TMEM164, ATP6V1B2, PCYOX1, HMBS, FBXO22, ELP1, ZNF791, PCMTD1, NACC1, CIAPIN1, VEZT, ZNF74, NTN4,
PLD5, CYLD, GAN, ZNF684, DGLUCY, WDR89, MTHFSD, RRP7A, DNAJC14, TSNAX, FAM209B, SEC16A, LMBR1, EIF4A1, ATG7, AIFM1, LTBP2, TSPAN1, FKBP6, RNF40, MED8, SHOC2, TMEM60, RO60, CCAR2,
XRN2, CHD1L, LRRIQ3, CZIB, MOGS, STRADA, MEF2B, UQCR11, UBE2V1, ALDH1L1, TYMS, ATP2C2, SMIM13, ATP6V0A2, DAAM2, IPMK, SCNN1B, PARD6B, EGLN2, FAHD2A, PRDM8, CFAP20, ZFAND6, EIF4G1, ABHD17B,
NOCT, CHMP5, FHL5, SIPA1L3, BBS1, SRF, RPL39, C3, PPP1CB, WDR12, FEM1C, GPBP1, CEP295NL, MED23, ZNF292, CLCN5, UBE2T, GRB2, ZNF266, DDX42, ASNS, AGA, SNRPD2, GSPT2, DFFB,
STK36, IL4I1, GNS, TCF3, ATXN2L, SLC46A3, NPRL2, DHCR24, IFFO2, GOT2, CLPX, RUSC2, FBXO40, NT5DC3, OAS3, MCFD2, TMEM11, CEMP1, RAB10, TGFB2, CENPK, SPIN2B, ELOC, COX7C, MAP3K10,
PNPT1, RBP2, NAP1L1, DCAF15, SPATA33, DDX47, RNASEH1, ZDHHC7, ZNRF2, RABEPK, NBPF1, ACTR3B, DPY19L4, PIH1D1, IGLV8-61, ACAA2, CENPS-CORT, IL34, GBP5, UGT8, DAAM1, PIK3CA, PPP5D1P, SRSF1, TNPO1,
BTBD2, VPREB3, TOR1B, CHRNA5, DEFB123, THOC7, TOMM70, ARID3A, WDR48, MMUT, ENDOG, IQCN, AP4B1, KICS2, RRP1B, PALM2AKAP2, TAS1R3, ENDOV, G3BP1, EXOSC5, ZDHHC8, OR2M4, SEPTIN8, CREB3, CCL22,
CCDC88B, TIGD4, SESN1, SERAC1, LYRM2, KCNMB4, C18orf63, NOP58, ZNF277, STARD4, IQCH, LRRC34, JAKMIP2, MT1G, BLNK, MRPS12, PATJ, SPRR4, CASP7, ATP5F1A, PHLPP1, STAT5B, SDF4, ASIC1, TIMM10B,
SAFB, AMER1, B4GALT5, TREML4, RNF7, ANO7, PRELID1, PPP1R3D, TINF2, CTSV, TREML2, ARF6, DCAKD, DHX30, SPECC1L, SNRK, STX16-NPEPL1, ARHGAP18, HDAC10, PP2D1, JMJD6, KIAA1143, TRPT1, LDLRAD4, KIF13B,
ZHX3, VMP1, IQCF1, NABP1, GMPPA, ARMCX4, LMAN2, GAMT, MMP12, MBD6, PJVK, STK40, ZNF804B, ADH5, ZW10, RPLP0, NDUFA10, AKAP7, UBA3, IGLV4-3, FUBP1, CACNG1, THBS4, GLI1, HUS1,
ZDHHC3, CCDC163, ST20, ASAH2, SPTAN1, PARP10, HNRNPA1, TRAPPC14, MYBL2, C8orf88, ALDH18A1, DSTYK, MAP3K3, C9orf85, LAMTOR4, ZNF670-ZNF695, OGFRL1, IL31, GM2A, ZNF473, THAP8, CHCHD7, CSMD3, DYDC1, KPNA3,
ELOVL6, ATRNL1, WDR45B, TOP1, YBX1, NCOA7, ZSCAN30, IL4R, MYLIP, PRRC2C, MRPL34, ZNF549, ANKRD45, MIGA1, TOMM20L, TMEM230, DTNB, NOM1, POMT1, TSPAN15, COX5B, NHSL3, SLC6A16, MRTFB, SMC1B,
NDUFAF7, DCP2, MIPEP, S100B, MSH2, GATAD2A, DUSP7, SPECC1, XPNPEP3, OTUD3, ZNF593, IFNGR1, XRCC2, TBX21, PIF1, PISD, TCF25, ZNF674, NUP58, ACAA1, FASTKD5, NFYC, USP31, CHDH, FARP2,
OSGIN1, SERP1, CCDC83, KCTD5, ACLY, COL4A4, GAL3ST3, TMEM238, HECTD4, MAP3K13, KIF1C, COPRS, SLC10A7, QPCT, MOCS3, SPRR1A, ZNF460, SPHK2, PSME3IP1, SERPINB2, KCTD3, RPRD2, ZNF212, COA6, SLF1,
NR4A3, CTLA4, MKRN1, ZNF227, SCAF4, SLC20A1, KCTD20, SLC26A7, RRM2B, C19orf38, FANCG, XBP1, LACTB2, ZNF700, IPO4, LRR1, CLEC17A, RFC3, C5orf63, SNU13, ZSWIM3, ACTR1A, E2F3, FAM162A, TMOD3,
CIAO1, TXNDC16, SLC15A4, P4HB, RBM27, UBQLN1, MTFR1, ALAD, GTF2F2, ZNF136, FOXP4, LGI2, PIP4K2C, LSM3, XRN1, ZNF267, IFT27, IFT140, TRIM6-TRIM34, ZKSCAN2, TFF2, TCEANC2, PPP2R5C, SUPT16H, CD72,
MUC3A, WFDC8, NAPSA, PDSS1, NFIX, PRKCI, ADGRA1, DNASE2, LMLN, CDC37L1, NGRN, PUF60, TCHP, TSNARE1, H2BC12, PSMC1, ZNF570, ARID3C, WDR27, SOBP, TMEM79, ZNF174, RAB11B, GAK, PSMB1,
OAS2, HOMER3, DPYSL5, SFSWAP, UBAP1, PYGL, DYNC1LI2, EFHB, BCL2, TBCB, TTC7B, RPS6KB2, BICC1, TSGA10, RELCH, SHLD1, SMAD7, TSPAN3, PEBP4, GHITM, IGLJ5, GRK1, L2HGDH, LIG4, FBXO21,
STMP1, FDPS, CAMKV, GALNT18, PPP1R3F, ITGA2, GNPDA2, SHOC1, ISX, MPI, SMTN, LRBA, DYNLT3, SCD5, RBKS, CSTF2T, ABHD3, TESK1, ACKR2, MRPL11, RANGAP1, PPP1R12B, CCDC127, ZDHHC9, MTHFD2,
ZNF107, TRANK1, PUS7, UNK, CYP39A1, MPP2, TMEM116, ZC4H2, ZNF761, ABHD13, CAAP1, CEP350, HCST, TBPL2, TMEM143, COPG1, RAB11FIP4, CAMSAP2, PDCD6, NWD1, MRPL15, MMS22L, UROS, DEFB133, EPM2AIP1,
ARHGAP1, ZNF337, AGFG2, YIPF4, VIRMA, SLC4A7, FHOD3, TMA7, GSTM2, MCM3, IL1RAP, ARHGAP22, YWHAB, HPS4, PNPO, SANBR, ZNF37A, TMEM231, DARS1, SCYL2, MTBP, CSTF1, ADGRF1, PCBP2, AXIN1,
KRTAP10-3, PSMD8, MAPK3, CCNO, FAS, RUFY2, CBY1, SGSM2, CCDC71L, IMMP2L, RWDD1, DOP1A, OSBPL10, NIPA2, MINAR1, LRP5, H2AC18, IGFL2, RPL13A, RAB27A, ASH1L, QTMAN, NBEA, LONP1, TSEN15,
AP1G1, UST, TRABD2B, OR4X2, PRKAA1, NOP53, CHD8, GPR21, ZNF264, CRBN, ZNF445, MDP1, IKZF3, TMEM128, PRPF40B, SDHB, ZNF500, NFKBIZ, CYB5B, ARRB2, SCNN1G, SLC27A5, TMEM237, CSGALNACT2, DDX19A,
UGT1A3, PPCDC, MTHFS, ING5, GALNT10, GNB3, CDHR3, KLHDC1, SERTAD2, NUDT15, TMEM175, WDR24, DOCK2, TCTN2, NLE1, SMIM14, HSPB6, GEMIN5, PPM1G, ATP2A2, HS3ST2, DENND10, GOLT1B, NUP155, CAPRIN2,
GPR63, SRGAP3, RALGAPA1, FAM151A, CSNK2A2, METTL21A, MECR, SELENOH, PTPN23, LEPROT, ACY1, ABI1, HPN, KAT2A, GEN1, POGLUT1, PTEN, ABCA7, MAPRE3, DNAAF9, ARL4C, ZNF655, SLC24A5, FAM193A, ENO4,
ERCC6L2, MORN3, RPL5, MTRNR2L8, ATP5IF1, NIBAN3, ZCWPW1, TRAPPC13, KEAP1, MYCBP2, C1orf226, RFXAP, RPL35, PDE11A, RUBCN, PPP1R15A, TOE1, TOGARAM1, WNT8B, YWHAG, WDR54, GPX3, RPL36, PUSL1, CANX,
DDOST, TFDP2, KCNH4, MRPL33, AUH, CSTPP1, GRSF1, GOLIM4, CERS1, CTNNBL1, CTC1, BTBD18, RPL26, TM4SF19, KDM4B, JAK1, ACRV1, DMWD, RIBC1, PPIA, ZMAT1, LRRC27, POLG2, CCNF, ESR2,
CLIC4, APBA1, TSPAN10, TEX14, HAVCR2, PIDD1, USP45, N4BP2, CTRB1, LMF2, DUOXA2, VAV1, ZBTB44, GDPD1, ZNF586, MANEA, STARD9, EIF4ENIF1, RAB3C, GATM, ANAPC16, FBXO28, DOCK6, VAC14, DNAH3,
CMTR1, DNAJB4, PHKG2, HGD, MMP20, HIF1A, GLRA1, ZNF561, TMEM182, ZBTB18, CALR, POLE3, EFNA1, CCR7, SAA1, EID2, TPRN, DCUN1D5, GOSR2, COPB2, MRPS14, TMEM263, PKP2, POLE2, GASK1A,
SLC30A4, CDK11B, LEMD3, CGRRF1, FOXH1, ANAPC2, MISFA, FAM228B, SELENOW, INPPL1, SLC31A1, RBM15, OGDHL, ANKMY2, TSLIG1, FADS2, CEP162, ENOX1, RRP36, GTF2H3, RFK, CISD1, SP3, EIF5B, TAF1D,
PCID2, TM9SF1, ARHGDIB, ZNF891, ITPR1, ZBED8, ZFAND4, RIMOC1, ARV1, CNBD2, ARL4D, FLT3LG, ZNF442, UGT1A9, SERINC2, PNN, PMS1, PHACTR4, EML6, TRIP6, TMEM14A, OAZ1, ZFP62, G6PC3, EPS15L1,
MDN1, PREP, MGME1, TRAV13-1, NIPAL3, MED25, IGSF11, CRKL, C1QTNF9B, CAPZA1, GTPBP1, KLRG2, ATP5ME, DCLRE1B, PTPRJ, PGBD4, RBBP5, RPS20, ERI3, CALM3, HAPLN4, WNT5B, RASL12, DUSP1, RSF1,
NIPAL2, ADH7, PCDH9, SRSF5, KATNB1, MRPS33, IRF3, ANKIB1, ZNF644, ARGLU1, FBXO5, UGDH, DRD2, DEPP1, HSD17B10, HABP4, ATP6V1C2, PODNL1, ALPL, TMEM169, PEX7, CFAP141, THAP11, TENT5C, PRSS46P,
CSTA, FBXL14, CENPV, ASL, HNRNPUL2, CTSK, LSM4, TNFAIP8, ATP5F1B, AIG1, FBLN7, POLR2K, NPPB, RNPEPL1, PSMC4, SLAIN2, SLC17A5, ACADL, WNT2B, SLC38A12, VSX2, C2orf15, PARVA, ZNHIT1, TRIAP1,
RSU1, ORC4, GNL3L, PCNT, ZNF491, KLHL11, POLR2B, ZNF416, PITPNM2, TACR1, TARS1, DMAP1, PCDHGA2, CD46, FBXO43, MED4, DISC1, DEPDC5, HCFC2, CCDC186, TMX4, MRI1, OR10AG1, DLL3, DNAJC3,
SAP25, CENPO, ACBD5, KLHL3, ENKUR, ASAP2, MED13L, CREB3L3, EXOC6B, MDH1, NCBP2, CENPH, S100A6, B3GALT6, SH3GL3, NLRP14, MZT2A, HSDL1, ACVR2A, PRKDC, RIC8A, PGBD3, SPATA17, CELF1, TBC1D25,
FAM89B, HSP90B1, SULT2B1, TTK, TRAPPC1, GNL2, DSCR8, SF3B6, TYK2, PTTG1IP, ANKRD54, UPK1B, C8orf89, ATOSB, USP35, DRC3, PYGM, MAGOH, SLC15A1, AKIRIN1, MT4, NDUFB9, ZNF234, UBE2Q2, SLC35E1,
ARHGEF39, ZNF497, USP24, RABGGTA, CA2, GUF1, RAC2, ZNF649, BRF2, KCNH8, WBP11, LARP1B, SLAIN1, NCDN, USP9X, HAUS2, PTCD3, BSG, SMKR1, PIGM, FAM219B, VAPB, UBR4, ASB16, PGGT1B,
CALM2, IER2, GSK3B, AOPEP, ME2, GARS1, ZBTB21, VSTM2L, SLC22A4, TLR9, YME1L1, PLGRKT, C2CD4B, RETNLB, SAP30, UBE2W, VAV2, HAPSTR1, NARF, ADHFE1, UBXN7, MOB1B, SUFU, CEP126, GABRR2,
ARFRP1, SMIM32, ITGB3BP, EXOSC6, PACSIN2, PCF11, RNF217, CLHC1, ZNF860, SLC39A6, CD27, TBC1D9, GOLGA4, ZNF829, TAF10, LRRC14B, VRK1, CCDC116, CUL2, ZWINT, SERPINI1, R3HCC1, CDC23, VPS33B, IMMP1L,
MCRIP1, TXNIP, NUP85, IMPDH1, ENTR1, ELF1, TEX55, ANKS3, KCNH1, ATXN10, A2ML1, WDR25, ABHD10, ANGPTL4, PRPF38A, RNF223, LRRC73, POLD3, GAPDH, DDI2, NUP160, FBXW2, ZNF180, TAFAZZIN, AK5,
RDH14, CYP4V2, LTAP1, COPE, VPS13D, KIF5B, UBE2H, MRPS27, COMMD3-BMI1, SPG7, GTSF1, RTN4R, ZNF778, SLC9C1, PDCD2, RSL1D1, RHOT1, IL19, AP1S2, DMC1, COQ10A, ARHGAP12, SLC24A1, SLC36A4, TAF2,
AK1, WWP1, GADD45A, ALDH6A1, SNRPB, PPP1R12C, LRRC47, DNAJA4, ASB1, AP3M1, ECI1, RPUSD4, UBXN2A, PAPSS1, RAB33A, LVRN, MTPAP, PSMA8, RHOH, TIMM29, ARFGEF2, FBXO7, NXPH2, PIGBOS1, PSMD10,
DCP1B, ZBED2, FAM220A, HMG20A, PYGO1, MARCHF8, ZNF43, DELE1, MUL1, ZPBP2, CHPF2, SPIN4, DEXI, SLC35D3, PTRHD1, RDX, BSDC1, NDUFAF5, SUSD1, CHRAC1, RNF150, PITPNC1, DST, R3HDM1, ZNF335,
ZNF175, AFF3, CDH13, ASB13, RSPH4A, TMEM52, PADI6, MYOF, DRD1, COXFA4L3, SRGAP1, NDUFV3, NUP98, KCTD10, USP10, LDB1, TRPV2, PKDCC, HDGF, NRF1, RPRD1A, RRAGA, HEBP2, OPN3, CA9,
POLRMT, SAMM50, PLA2R1, ZNF181, UTP15, ABHD17A, TTC13, SGO1, CIB1, NOPCHAP1, RABL6, CD70, SASS6, PAGE2B, SRRM5, RBM26, FITM2, KLK13, TOR1AIP2, PUM1, SMIM1, MTRF1L, PUS7L, THAP1, URB2,
PMM1, KBTBD4, ARHGAP30, FSD1L, FBXO36, TBC1D8, YIPF3, RBM43, FAM180A, PDE8B, RAB5B, DDIT3, CHAF1B, FH, ZNF701, FIBP, SPTBN4, LRRK1, ARHGAP39, MAST2, NANP, DDX54, SCAMP2, CCDC30, TOMM5,
PKN3, EFNB2, ACTR2, HPS5, NFE2L3, PSMB10, C9orf40, KRTAP10-6, ELMOD2, SDE2, DPH2, WIPF2, ACAD9, CCS, SPAG1, MTIF2, UBE2R2, ERCC1, FTCDNL1, VPS8, HACL1, CCDC57, GDF5, FASN, FMO4,
PECAM1, BOP1, RAN, CAPS2, SUMO2, PPP2R5E, TPGS1, MXRA7, NUP43, MMP23B, CAND1, MZT2B, WDFY2, SNX19, TNRC6A, NLRC5, TMEM170B, SNX30, ANGEL2, CCDC150, HOXA13, H4C1, ZFP90, TERT, ZNF229,
TMEM97, TMEM160, CYB561D2, TXN2, RPAP1, EPHB1, ITSN2, OXNAD1, PSMG1, TMEM101, EXO1, NPHP4, TMEM69, MRPL40, CASP14, PEX39, ALPK2, SYCE3, CYREN, SEC62, HSDL2, PAPOLG, COPS7B, DNAJC24, EEFSEC,
PPP1R13L, NOP2, PHF20L1, CIT, GPT2, ISM1, ARSK, NOP10, NREP, CTNND1, PQBP1, SFTPA2, ELOF1, ZNF487, SRSF12, PRSS35, FCHO1, CD274, DCAF6, CHMP4A, PIGF, ZNF771, BIRC7, NME2, WRNIP1,
FUT3, CCDC106, C15orf61, TTC21B, SLC35E2B, CSGALNACT1, ATP6V1E1, CPEB3, DRGX, TULP4, MIP, RNF169, DOHH, IL12B, OXLD1, TRIOBP, SGPP2, CHTF8, MSANTD2, TCIM, CARD14, CYB561D1, TRIM37, RABAC1, SAMD12,
PBX4, JKAMP, RGSL1, CD36, KLHL6, KIF14, HMGCS2, TRMT1L, KIN, RC3H2, CMTM2, ATIC, ERICH6, ELOVL1, SASH3, EIF2S2, CHCHD1, MTMR9, ZDHHC5, CROT, PSMB5, ISCU, RPS25, CCDC32, BECN1,
CCDC117, TMEM167B, EEF1B2, PPP3CA, PSMA5, TPPP, PPA2, PCBP4, PDK3, CCNB1, MEPCE, TIMCC, METTL25B, ADGRG6, CPNE7, JMJD7, MRPS17, FAM170A, MED27, CNTFR, ARMH3, GTF2A1, CEP131, PRIM1, KIF11,
DLEU1, CDC45, GARIN2, CCDC85B, TRPC7, TRAPPC2B, MR1, SMIM19, ERF, SKIC3, HSCB, ERN2, JRK, MEAK7, PAX4, ZMYM6, ANKRD16, RFX8, APOC2, YLPM1, TMEM256, PRIMPOL, CIART, CCDC191, PROCA1,
CHKA, TRAF6, FBXO34, SEPTIN11, ASRGL1, AGMAT, SLC19A2, MSRB2, ZMPSTE24, CD79B, MOB3A, CDIP1, SEC14L1, YWHAZ, PSME3, RABGAP1, PRR16, KIAA1549, ARL6, GAS2L3, DGKI, OVCA2, CATSPERD, UIMC1, CDK9,
RAPGEF6, HEATR5A, NHERF4, CWC22, TAB1, CASC3, GSDMA, CCDC170, GLA, WDR64, RXFP4, ZNF611, MAP3K2, SYNGR1, FGFR1OP2, C5AR1, ELP2, PROKR1, DNAJC27, PDE4D, DNAJC1, ERICH6B, RBM34, TMEM39A, SHCBP1,
C8G, BCKDHB, TAC4, HAUS6, RAD51AP1, BBS4, PLCD3, VTA1, QPCTL, SLC25A38, TTC23, TPRA1, GRWD1, OR51S1, NOL6, TERB1, PRMT6, WRN, EFCAB8, TMEM222, SELENOK, BRPF1, TTBK2, GTPBP8, C18orf32,
GUCD1, WBP1, CDC16, PSMD5, PMEL, HACD4, RNFT2, GDPD2, AGT, MTHFD1L, TBCEL, TRNAU1AP, TRPV3, ENY2, TNFRSF13B, ZNF182, DECR2, PGAM1, HNRNPL, COA5, TMEM186, PLAG1, CREM, MATN3, ACTR8,
ZBTB10, CDA, CABP7, SLC25A15, SV2A, MALRD1, SBK2, ECHDC2, LMBRD1, GABRA6, IQGAP1, SLC3A2, REEP2, RPL37, RCBTB2, CEP55, CERKL, CDC5L, FAM91A1, RPF1, KLHL22, GTF2E1, HOXC8, ALG11, APOLD1,
SNRPB2, FRS2, MICU3, RUNX1, TCP11L2, SUGT1, ZNF768, CCNI2, CNOT6, ARL8B, RAP1GDS1, COIL, AKR1C3, DOP1B, CREBBP, PRSS38, DGKG, CTNS, TFDP3, EMC9, TMEM144, TAF1C, RAD23B, MGRN1, ONECUT2,
CCN6, SLC35B3, ZBED6, NAT16, OR5BS1, DPH3, MTR, MRE11, MFSD2A, SLC22A7, UFD1, ZNF440, CCT6B, OR10K1, BAG3, DDX55, PLA2G4B, EXOC5, YAF2, HEXD, INTS2, SEC24A, LIMA1, ZFP36L1, WFDC12,
CDC25B, SFTPA1, PPP2R1A, IL18, GGCT, PRMT7, QSOX1, TARS2, AP5B1, TRPC1, HES1, GDF1, NDUFA2, NAT9, CTRB2, PXK, C6orf120, RCAN1, RASGRF2, MTRES1, KPTN, PLA2G15, MGST3, SLC25A33, U2SURP,
RPL29, NIBAN2, BANF1, SLFN12, AICDA, SMARCA2, KAZALD1, ADGRE3, C14orf93, SLK, PREX1, EEF1E1, LNX2, ZNF747, TBC1D30, B9D1, STAU1, SPTB, TEX30, DYNC1LI1, PALM3, ARFIP2, INO80C, RGS8, HIGD2A,
LRCH1, GTF3C4, SAXO6, ANKRA2, GMPS, C2orf69, STX18, ABHD8, ABHD18, FAM20A, TLCD1, MANBA, ZC3H13, GLP2R, KIAA0040, CCDC169, MPZL3, CUEDC2, TAF11, MGLL, IKBKB, GAREM1, TRAJ50, TTC5, KRCC1,
LINC02961, SMAP2, DNASE1L3, BUB1B, STKLD1, GUCY1A2, ATP5MF-PTCD1, TMEM184C, CHD6, RBM33, BRD4, CNGA1, SS18L2, TMEM217, TENT4B, AURKC, RPL14, GRIN1, PIK3R1, VIM, LTO1, LRRC8C, ULBP3, ATP2B4, AKR1D1,
MYL12A, GATA1, SPI1, ERCC8, EFCAB12, DUSP11, MRTO4, ACOT8, B3GNT4, TCN2, DLGAP5, NSMCE2, ZNF564, FBF1, NF2, TUBGCP3, TM2D1, CNPY2, NRP2, SETD2, ALPG, RTN4IP1, PSMC5, KLHL23, PHYHD1,
PPP6R1, GOLPH3L, ZNF514, UBXN10, F10, CCDC192, MRPS26, SLIT1, LPXN, NDOR1, HSPB2, PHF6, NR2F1, LRRCC1, GGA3, ZNF844, RPL9, RTL10, ELAVL1, OXSM, LUC7L3, ATG10, ATG4A, TENT2, MLLT1,
RPS4X, PELI3, COL17A1, SLC39A11, MCMDC2, NMRK1, MYL2, CHCHD6, SNF8, HEATR6, IDE, XYLT2, AK7, VWA8, TLNRD1, PIAS4, WIZ, ILKAP, KIF18B, ATG13, GGH, ANKRD28, MEA1, PSMA4, TSEN54,
RBFOX2, YARS2, MAX, PRXL2A, POMP, BAG2, STRAP, SNX9, C8orf44, CMSS1, MFF, AFG2B, BCR, TTC31, SIRT4, ADCK1, TMX3, CYB5R1, CC2D1B, C10orf143, TEKT3, USP14, DAP, CFAP96, FIMP1,
BAX, IER5, NBEAL1, MCM8, KLHDC10, PRKAR2A, TEX10, KPNA4, ABHD1, MINDY1, BMPR1A, ZNF347, POLM, RNF157, ARHGAP44, ETF1, ATG16L2, FAM185A, GALNT2, PCDH12, EEA1, STAT3, CENPL, PRPF6, RBFA,
MAGOHB, NAA50, CENPI, ZNF787, AMPD3, USF3, ARL14EP, DDX46, SLC25A37, EXT2, LRRC63, CRLS1, GPR180, NUP88, MIS12, KIAA1328, ORMDL1, IGLV4-60, LYPD5, SF1, ERCC6, GMCL1, TCF12, TUBD1, PEX14,
ILF3, PITPNM1, DHX40, VPS36, GSK3A, XPO1, IFTAP, PPCS, ZDHHC2, KANK1, SH3TC2, ARL2BP, HSPB2-C11orf52, SEC24B, WNT1, CYB561, HYCC2, CCDC174, ZNF667, PARP14, BTBD3, ZNF281, DENND4A, L3MBTL2, EXOC4,
COPS2, GEMIN6, GDF15, PPP6C, SLC14A2, RPIA, IGLV1-47, VSIG8, SAR1B, HILPDA, DTYMK, GPATCH2, C2orf76, COL18A1, UBE3D, PHF3, BCAS4, MAF1, SOAT1, NCOA5, ENAH, MICOS10-NBL1, TEX48, RAB35, GPR174,
ABCA5, MAP3K5, TLN2, SEMA4G, ZNF638, RPL27, PRR12, CDH17, AKAP11, SLC25A28, GLRX3, GRAMD1C, FRAT1, GCC2, BAZ1B, ADGRB3, SEC24C, INIP, HECA, DPPA4, SH3GLB2, PCNX4, RRM2, LAPTM5, TSN,
BOLA3, RDH10, WASF2, AP2S1, IL25, RANBP2, DFFA, IGLV11-55, SLC39A14, SUV39H2, RWDD2B, FILIP1L, C8orf33, WWP2, AGPS, SLC2A10, COPA, CCDC6, PAIP2, SLX4IP, DHDDS, AGL, DGUOK, ORC1, STOML1,
WDR90, IFI44L, EPM2A, VEGFA, KIF26B, FLYWCH2, TMEM250, NEDD9, ZSWIM4, TMEM179B, RAF1, CD33, MRPS15, PPP1R16A, KRTAP10-7, ADPRS, ENDOD1, TTF1, DDX31, ATG14, PDP1, EXOSC10, SNAPC3, CNR2, POC1B,
STK38, SEC23A, SPATA2L, FAM149B1, HAUS5, BRCA2, CREB3L2, USP36, XRCC6, AP3B2, SUPT3H, NRDC, ST13, TFEB, RPL12, IFT88, KMT2B, RAB44, MED29, ZNF805, ASCC2, CATSPERT, DNAJB13, PSMD7, ZNF850,
ZNHIT6, ARHGAP21, KRT1, C2orf68, MFSD2B, CDCA5, SMARCC2, PIP4K2A, CCDC124, ZNF233, GIPC2, ZKSCAN7, PIGB, PAK1IP1, LTA4H, CREB1, CTR9, ECM2, WDR93, RCOR3, KCNN4, ELK3, LRRC23, RADX, TMEM108,
PBX3, SYF2, CUL5, C5orf47, FOXF1, MACO1, SMARCC1, CYP2R1, CCDC59, UTP18, CYP20A1, ZNF555, CPHXL, NDUFB4, CASP10, SNX29, ZNF195, ZFP69B, NAIF1, HMGN4, STK26, SPATA2, COX7A2, SGK3, TMEM38A,
TSNAXIP1, NOXA1, TBCD, RSRC2, POU6F1, CD38, NSMCE1, APOH, MED11, IRAK1BP1, FAM227B, UBE2L6, PIGP, FGF22, ZNF317, NOL10, PATL1, CA13, FXYD1, C5orf15, IL27, NKRF, GET4, OBI1, SLC30A7,
PSME1, LIM2, ZZZ3, SRP19, ATP5PD, TRAF7, MROH8, ERGIC1, CAPN11, ARID1A, RPS28, KNCN, TBC1D17, PABPN1, VAMP4, GLE1, MLEC, LPCAT3, DCAF8, LCE1E, GLS, DHPS, EIF3D, WFDC3, ARL3,
BIRC5, UNC13C, H2BC21, IGBP1, MAP3K7, NEK1, SERF2, SNRNP200, CDC50A, ALDOA, SLC8B1, SCP2, C2orf81, ALDH4A1, SERPINE2, UBE2QL1, ZKSCAN8, MARCHF9, SCAF8, MYOZ3, GFOD2, NEIL2, SHISAL2A, PHF2, ZNF124,
PRKRA, SETD7, NHLRC2, HCFC1, RPL32, CUX1, TK2, EMG1, PTK6, RBPJ, ATP4B, TTL, ZC3H11D, YPEL1, CALR3, DEPTOR, RSPRY1, OPLAH, PSMD4, RIDA, PRPF18, SLC25A46, MRPL55, TMEM198, RHOBTB1,
DYNLRB2, COCH, YIF1A, STXBP3, SPG11, ULBP2, FBXO31, SLC18B1, PCBD2, HOOK1, PALB2, MNS1, GLYR1, IGFL1, SRSF6, ZNF556, UPK1A, GADD45B, ERVK3-1, SET, SULT6B1, CGREF1, DBT, HOXD8, PRF1,
LINC02898, RANBP3, PHPT1, CAT, OR6B2, PRSS57, PPIL2, B3GNT7, NAPA, ZNRD2, TRAPPC6A, ZC3H7B, RWDD2A, NOC3L, DCLK2, ZHX1-C8orf76, BRSK1, TPCN2, FBXW7, PFN4, MRPL58, CDKL5, GPATCH11, RAD9A, C4orf33,
ZC3H14, KIAA0319, POLR3GL, ELAPOR2, FAM124A, PARP15, ETFRF1, RTKN2, LPCAT4, TXNRD2, EML3, NCOA1, ETFB, ZNF260, PLPP4, SYP, SCYGR10, PECR, PCBP1, SLC25A20, POLR3C, CSF2RB, FUZ, CCDC148, ZC2HC1A,
ATF7IP, PURA, ZNF324, CNOT11, FAM3C, SRSF11, ZNF572, TMEM43, CALHM2, ATP8A1, SATB1, ING2, ARMC1, SKP1, KIF7, C19orf85, YKT6, XPC, LIN52, UROC1, GPATCH8, TBC1D24, PIGK, F2RL1, ALG5
